# 'de novo' AMP biosynthetic process

Organism: Xenopus laevis
Source: Gene Ontology annotations
Aspect: biological process
Evidence codes: IEA electronic annotation

The chemical reactions and pathways resulting in the formation of adenosine monophosphate (AMP) from inosine 5'-monophosphate (IMP).

Genes annotated directly: acts upstream of or within, IEA (4):
adsl.L, adss1.L, adss1.S, adss2.L

Identifier: GO:0044208
Parent terms: is a AMP biosynthetic process
